# LPAR2

Organism: Homo sapiens
Source: miEAA, miRTarBase mature

microRNAs (55):
- hsa-miR-1200
- hsa-miR-93-5p
- hsa-miR-302a-3p
- hsa-miR-6086
- hsa-miR-302c-3p
- hsa-miR-6837-5p
- hsa-miR-6516-5p
- hsa-miR-6511a-5p
- hsa-miR-6499-3p
- hsa-miR-520d-3p
- hsa-miR-558
- hsa-miR-598-3p
- hsa-miR-520g-3p
- hsa-miR-17-5p
- hsa-miR-564
- hsa-miR-20b-5p
- hsa-miR-302d-3p
- hsa-miR-372-3p
- hsa-miR-490-3p
- hsa-miR-455-3p
- hsa-miR-526b-3p
- hsa-miR-4257
- hsa-miR-2467-3p
- hsa-miR-520a-3p
- hsa-miR-544b
- hsa-miR-3160-3p
- hsa-miR-650
- hsa-miR-1827
- hsa-miR-6508-3p
- hsa-miR-3612
- hsa-miR-520e-3p
- hsa-miR-7851-3p
- hsa-miR-3973
- hsa-miR-4324
- hsa-miR-106a-5p
- hsa-miR-520c-3p
- hsa-miR-519d-3p
- hsa-miR-302e
- hsa-miR-4317
- hsa-miR-4487
- hsa-miR-377-5p
- hsa-miR-520h
- hsa-miR-3918
- hsa-miR-4685-5p
- hsa-miR-20a-5p
- hsa-miR-423-3p
- hsa-miR-302b-3p
- hsa-miR-3192-5p
- hsa-miR-520b-3p
- hsa-miR-1910-3p
- hsa-miR-616-3p
- hsa-miR-106b-5p
- hsa-miR-373-3p
- hsa-miR-6895-5p
- hsa-miR-6720-3p
